Organism: Rattus norvegicus
Source: Gene Ontology annotations
Aspect: biological process
Evidence codes: IMP mutant phenotype

Genes annotated directly (1):
- Lpin1 (lipin 1): involved in, IMP PMID:21715287

GO term: negative regulation of phosphatidic acid biosynthetic process
Any process that stops, prevents or reduces the frequency, rate or extent of phosphatidic acid biosynthetic process.
Identifier: GO:1905694
Synonyms: down regulation of phosphatidic acid anabolism; down regulation of phosphatidic acid biosynthesis; down regulation of phosphatidic acid biosynthetic process; down regulation of phosphatidic acid formation; down regulation of phosphatidic acid synthesis; down-regulation of phosphatidic acid anabolism
Parent terms: is a negative regulation of phospholipid biosynthetic process; is a regulation of phosphatidic acid biosynthetic process
Regulates: negatively regulates phosphatidic acid biosynthetic process
